# TFCP2L1 (transcription factor CP2 like 1)

Organism: Homo sapiens
Source: ChEA3 tissue library, skin
Content: genes co-expressed with the factor in samples of this tissue

Co-expressed genes (299):
KIAA1671, FAT2, SACK1F, PPP1R13B, PTPN3, ALDH3A2, PATJ, KRT15, DOCK9, CASZ1, RIPK4, ZBTB7C, ABLIM1, FHIP1A, JAG2, CELSR2, TC2N, TRIM29, MAST4, BICD2, GAREM1, MCC, MTUS1, MAOA, FAM110C,
PPL, TP63, AHNAK2, PARD3, FOSL2, RXRA, DSC3, CTNND1, SH3RF2, GRHL2, CRYBG1, TACC2, FGFR2, HOMER2, RAPGEF5, DSP, PAK6, SDC1, PPM1L, RAPGEFL1, PPP1R1B, VAV3, FKBP5, EHF, CDC42BPG,
RALGAPA2, KDM7A, DLL1, SLC12A2, PDZD2, ATP6V1B1, CA12, ALDH3A1, AFDN, SPTBN2, TNS4, CLCA4, SH3BGRL2, YBX3, IL36R, EXOC6B, CYP4X1, ARHGAP32, MFSD6, HSD11B2, SACK1B, IFFO2, ARHGEF5, INHBB, SVIL,
LRP4, CH507-42P11.8, PARM1, FRMD4B, NFIB, ALDH2, EVPL, IL20RA, ALS2CL, GPRC5C, SDR42E1, NEBL, SLK, ATL2, PTK2B, ZBTB7B, PKP1, LAMA5, FOXO3, PALMD, ARHGAP27, SACK1H, MAPK13, CERS6, MAP7,
PLA2G4F, OTX1, ETS2, ACVR1B, MYO5C, VPS13D, PARD6G, VIPR1, ITPR3, RNF128, RNF43, TCF20, ESRP1, STRN, CELSR1, THBD, CCDC3, ARHGEF12, COL17A1, FGFR3, WNK1, CDS1, ATP6V0A4, KIAA1217, GRHL1,
HSPA4L, AQP5, SLC9A2, TTC22, TRPV6, BARX2, TIAM1, STON2, TGM5, ISM1, MRTFB, LRATD1, NECTIN1, SYNE2, PLB1, CLCA2, RNF152, ITPR2, RAB27B, MTSS1, DDI2, DUOX1, CAST, AZGP1, HIP1R,
HR, TXNIP, ARHGEF4, SEMA4A, ATP13A4, PIK3C2B, COBL, SLC37A2, KLF3, RORC, SNRK, PTBP3, HIPK3, PRRG4, SUN1, OSBPL2, NEURL1B, PLEKHA1, SCEL, PKP3, RNF144B, GCSAM, ZNF185, ANO1, SERPINB5,
MEGF9, MBNL3, SCGB2A2, C1orf21, MFSD2A, CCDC6, PNRC1, ATP2C2, NPNT, P2RY2, GLUL, JUP, PLEKHG3, TET2, LAMB4, PERP, TMEM154, NET1, TET3, PER1, LRBA, LMO2, AQP3, LNPEP, SACK1G,
CDC50B, DIP2B, ABTB3, RELCH, NBEAL2, ARHGEF34P, BHLHE40, EMP2, EXPH5, KLF8, AFF1, MPZL2, OBSCN, CLDN1, HLF, PTK6, PPARGC1A, EFCAB14, DEF6, CERS3, CCND2, ATP11B, SOX7, PIK3C2G, BCL6,
JAG1, PTPRF, GABRE, SESN3, RCOR1, ESRP2, INAVA, ZNF750, KIF13B, PPP4R3B, STRCP1, MMRN2, KREMEN1, CTDSPL, MICAL2, TPD52L1, ITM2B, CKMT1B, LRRC26, ARHGAP40, NECTIN4, MAL2, NOTCH1, SACK1C, RALGAPA1,
PPP1R13L, ZBTB16, FOXO1, EPPK1, EPB41L4B, ARAP2, LNX2, KAT6A, ZNRF2, GRIP1, CDH1, MYO5B, EGFR, RASSF5, LAD1, TPD52, NHSL3, SPINT1, KLF13, FAAH, IPPK, BICDL1, GATA3, PRXL2A, HOOK1,
RORA, GPBP1L1, KLF5, GAB1, LFNG, MEF2A, NIPAL1, RALBP1, ANXA8L1, CNOT6L, RALGDS, GBP6, ITGB4, DLG5, DICER1, BCL11A, DSG1, CLIP1, TBC1D8, DDR1, MYH14, SCGB1D2, SPINT2, ANK3
